Organism: Mus musculus
Source: miEAA, miRTarBase mature

microRNAs (4):
mmu-miR-185-5p, mmu-miR-3473a, mmu-miR-741-3p, mmu-miR-882

microRNA set: Agpat5
